# TFAP2C (transcription factor AP-2 gamma) (part 8 of 9)

Organism: Homo sapiens
Source: GTRD 20.06
Method: at least one ChIP-seq meta-cluster of the factor in the promoter, -1000 to +100 bp from the transcription start site

Bound genes, continued:
ENSG00000234233, RPP40, MIR8059, GPSM3, TCP1, ZNF30, PNLIPRP1, ENSG00000271482, WDR70, SPC25, ATXN1L, MT-TQ, OTOP1, LINC02848, LOC124902860, ENSG00000231764, SMC2, ELFN2, LINC02899, U62317.1, TNPO3, ZNF680, FNDC5, ABCG2, RTN4IP1,
CYB561D1, SNORD50B, ENSG00000228242, SETD4, RFX5-AS1, AC127522.1, C9orf50, AL353708.3, AC121761.2, AF111169.2, NR3C1, ENSG00000239523, SLC26A8, AC006372.2, ENSG00000283208, ENSG00000188185, ENSG00000176043, ENSG00000228265, ENSG00000267852, ZBED11, RPUSD2, APTX, SAT1, MIR6499, TMEM41A,
RAG1, RPS21-DT, OLR1, RILP, RNU2-37P, AC245052.1, ZNF605, ENSG00000237637, AC107294.3, ISCA1, RPL9, KIAA0586, PDXP, CDRT15P3, OTUD6B-AS1, HTR2B, ENSG00000232504, RNASEH1-DT, SATB2, MAN2B1, SLC46A2, NCCRP1, ENSG00000258870, POP7, TLK2,
MAP3K9-DT, ENSG00000271361, KCNH8, ZNF692-DT, MIR4292, SHISA9, SMYD5, BBOX1-AS1, FLNB-AS1, CXCL2, ENSG00000249741, FICD, BRD10, ENSG00000279212, RNU4-41P, FPGT, EID2B, ADPRHL1, MIR3649, NFKB1, UBXN6, AC115099.1, PCDH10, CLCF1, ZNF362,
ZNF513, PPP4R1, RHOBTB2-AS1, PPP1CB, BTF3P14, C19orf33, PPP1R16B, STARD3NL, MTOR, AC064807.3, HS3ST2, ENSG00000256810, ZNF624, ENSG00000185168, TBR1, LINC01968, FAM229A, ENSG00000275673, CDC42EP5, AC233992.1, KCNJ5, AC124944.1, RBMS2, PYROXD1, ZNF724,
AL357673.2, DIP2B, CRYBA2, B3GLCT, ENSG00000262678, ENSG00000224458, H2AX, TBC1D3P6, AC018442.2, TBC1D9, C14orf180, RPS23, AC011445.2, ARMC1, C2orf68, ENSG00000255182, PALS2, AC084211.1, CASP7, MAFF, EPC1-AS1, HIP1R, PPP2CA, MYORG, SNF8,
Z97205.1, MIR3187, MIR3934, INPP5D, ENSG00000242337, HYAL4, CCDC106, MARK2P19, SLC15A2, ENSG00000277112, ENSG00000262304, GALNT9, TRIM25, PLCG1, DNAAF5, ZNF878, TRMT112, EFCAB7, ENSG00000255663, C3orf52, RAB39B, SLC52A3, NOL6, ZIC1, LEMD2,
SAMD4A, SF3A3, AL359915.1, ENSG00000268614, RYK, NUP160, ILKAP, JUND, LINC02590, MIR759, JADE1, RPS15P1, CPT2, OGG1, NLRP2, LOXL2-AS1, CHORDC1, MME, TYW1, RNF167, ENSG00000224758, PPRC1, CYP1B1, UBL4A, AL592431.1,
PIM3, SERPINA5, HMGA1, AC106738.1, ECE1, GEMIN4, AKAP19, LINC01960, ENSG00000214439, PLEKHA4, ZNF618, ELMOD1, AL158151.3, TRCR1, CBX7, PROM2, NDUFS5, RXRB, TMEM88, NUDT4, LRRC74B, RIN3, MFSD11, RRBP1, FXR2,
OPA1, AP3M2, BAIAP3, STPG4, SYT11, AC015726.1, AL161638.2, TRPM5, AC005625.1, POLR2G, MOSPD3, C10orf67-AS1, LINC02122, AC009163.7, CDH15, AC087623.1, RNF145, F11R, SNORA71A, ERICH6, AC073530.1, AK2, CCNDBP1, ENSG00000228111, MTHFSD,
SOX13, ASAP3, SPTBN1, ENSG00000267082, MRNIP-DT, GTF3A, TAF7L, ENSG00000243347, DYM, RASA1, AC080078.1, GALNT8, TMEM95, IGLON5, MCAT, ENSG00000279227, PLD1, PGM3, TOB2, SLC27A6, RGS12, ENSG00000257668, FRMD3, TRIM67, ZNF667-AS1,
TNK1, F5, SAE1, GTF2A2, ENSG00000279322, ZMYND11, BSPRY, NACC1, ENSG00000228835, CLTA, MACROD1, BHLHA15, SRPK1, NFRKB, MSANTD1, BX322234.2, SMG8, ENSG00000223867, FAU, RNF44, AC103724.3, LGR4-AS1, KLHL26, AL354707.1, ODAD3,
CGB8, ZHX3, SNORD49A, MAGED2, TMEM254, SMURF2, SLC4A8-AS1, PXMP4, FOXO1, XPO1, RPH3AL, POPDC2, SLC5A6, NUP153, LINC02983, HABP4, OSBPL11, AL161785.2, LOC124906892, EPS15, TBXAS1, PCNP, FAM174C, ETFBKMT, ARHGEF12,
NSUN7, AL683887.1, ENSG00000230091, ENSG00000270330, GSPT2, ENSG00000255515, PAXIP1, RN7SKP11, PRR18, ZSCAN21, HVCN1, REST, ENSG00000237193, ENSG00000239926, ENSG00000269519, ANKRD17-DT, NFATC3, ENSG00000229836, MSL3, SEC11A, VCF1, ENSG00000235151, TRAJ32, THBS3, LSM11,
ENSG00000224897, ENSG00000251445, ZNF646, THTPA, AC027287.2, PFAS, PPP1R9B, ARHGEF26-AS1, AHI1-DT, NQO2, FOXD2-AS1, UMAD1, ENSG00000255054, ONECUT1, BPNT2, AL355472.2, TMPRSS7, IGFLR1, ENSG00000238268, STX5-DT, AC008567.2, GPX3, PDS5A, KF459542.1, PCMT1,
FITM2, MEX3B, EYA2, ZNF213, SIX1, MLLT1, A4GALT, AC004869.2, LOC101927344, SYT17, TZMP1, CWC25, NBAS, ENSG00000267360, C3orf38, LINC02912, SLC12A2-DT, MAPK10, PRDM10, ENSG00000278948, WASL, METTL5, NENF, PPT2-EGFL8, HGSNAT,
AZGP1P2, UQCRQ, DNAJA2-DT, MIR504, LINC01149, ENSG00000237118, RNU2-11P, LINC00706, CEP41, CEBPG, ITPR1, UIMC1, TMEM98, MIR2278, KDM4C, ZNF783, CHIC1, MT-TG, ENSG00000280149, ENSG00000250264, ZFP41, PDE4DIPP6, F2RL1, ENSG00000272619, LZTFL1,
FDXR, ENSG00000277035, ENSG00000258072, COA6-AS1, REPIN1, ENSG00000225774, FBXO3, NIPA1, AL139142.1, ENSG00000215878, RNLS, AC092720.1, LINC01844, ENSG00000280247, DGKA, LINC01431, LHB, MYO15B, AC009478.1, ATP7B, ENOX1, AL022318.1, NDRG3, MOCOS, PDZD8,
ZNF18, AC025165.5, IGHVII-28-1, RIMS2, TRIM51JP, AP000350.5, ACAD8, ENSG00000270249, OGFOD3, CROCCP2, TBL2, NSUN6, POMP, RASGRF2, PAIP2, MRPS14, LOC105370024, JCAD, ENSG00000280367, PEX11B, C22orf46P, KIF20A, ZNF24, IGLV1-51, SUCO,
ENSG00000271099, ZBTB20, CAMK2N2, PICSAR, SPTBN5, GIGYF2, PATZ1, TUNAR, POLR2M, INTS8, SIK2, APP-DT, PLK3, STX10, EPS15-AS1, KCNIP2-AS1, ENSG00000213956, PPIG, SLITRK3, PELATON, BEST1, ENSG00000232903, FER1L6-AS2, TAF10, IRS1,
HINT1, LINC01087, ENSG00000256464, SERTAD2, MIR486-1, ENSG00000251131, KRT18, CABCOCO1, ST6GALNAC4, ASAP2, SPATA41, SCNN1A, ZDHHC2, MAPT, ACOX1, SNAI3-AS1, AL132642.1, ENSG00000215905, ENSG00000230061, HAPLN1, RASGRF1, AAK1, CARD11, SNORD14A, PRELID2,
CISTR, SYBU, ENSG00000237945, MIR6790, FRAT1, LINC01010, ENSG00000236420, AGBL4, ERLEC1, ENSG00000283366, MADD, MAF1, CIDECP1, SIGLEC15, NECAP1P2, MAP2K5, CCDC28A, SRRM2, LOC101929227, ENSG00000252410, MARVELD2, ABLIM1, ELMO1-AS1, ENSG00000264070, KCNN4,
STRIP1, AC023389.1, TOX2, PRPF4, RNF181, B4GALNT3, ATP1A3, OBSCN-AS1, STUB1-DT, FADD, ZMAT1, ENSG00000254562, PLLP, COPE, RNU6-532P, AL133230.1, MIX23, AC133552.5, DDI2, SPIDR, SLX4, PIK3C3, RELB, AMT, BUD13,
TLE3, SMPD4BP, AFF4, KATNIP, PCDH8, APCDD1, CEP164, SPATA2, FANCM, BCAR3, PAFAH2, HMGA2, ATP8A2P2, STARD9, ENSG00000256566, FHL1P1, AL049780.2, BCKDHA, LOC101929698, ABCC10, ENSG00000225112, TCF7L2, ENSG00000267121, CCNO, AVL9,
TCIM, FYCO1, RNVU1-31, TLK1, CIROP, SKIL, ZNF695, POC1B-GALNT4, SLC25A38, FHIP2B, SH2B3, SLC41A3-AS1, ZNF444, ENSG00000206144, ARHGEF16, TBC1D2B, ZNF140, TRAPPC6B, DCUN1D2, BUD13-DT, MANSC1, LINC03235, PNKP, DHDDS, MAP2K2,
DSCR9, C15orf62, RBM17, ENSG00000230788, CDH10, SETD3, OSBPL8, POLRMTP1, AP1M1, ZBTB4, ZNF596, SALL3, CDO1, H2BC7, LINC00867, KLHL25, TMEM106B, NBPF19, ENSG00000263293, ACTR3C, GUCA1A, ENSG00000234323, ENSG00000279129, RPL18P4, BBOF1,
AC005082.1, GAPDHP16, ENSG00000275981, LTV1, COX15, MYO15A, MAML1, NANOS1, CWC22, ENSG00000270269, ART3, MAPT-IT1, COL1A1, AL392172.1, TNIK, SHISA3, AC021534.1, SPATA31F3, RNPS1, DOK2, RNA5SP330, LINC00850, PLEKHG5, GASK1B-AS1, GINS2,
RFXAP, TDRD6-AS1, YAE1, ACIN1, PCNX4-DT, ACTG2, CUL9, TRABD2B, MTBP, AKT1S1, DARS1-AS1, ZNF564, ENSG00000197536, PLEKHB2, FEM1C, ENSG00000279692, CLMB, CYP4B1, SHLD1, NR3C2, CTNS, ALG3, REEP5, AC006299.1, NDUFAF5,
SCAMP5, AC010145.1, GCSH, AC009154.2, TRIM47, SLIT1, ENSG00000242244, GCC2, AC096920.1, LETM1, DUSP10, RPL7AP70, MRPS25, NT5DC2, KLHL33, KLHL5, AC005005.3, AC104083.1, ENSG00000267693, ENAH, FCF1, SLC43A1, ENSG00000124593, AC005332.4, RCL1,
AC092142.2, CROCC, SNORD26, ZSCAN16-AS1, ENSG00000267140, REV3L, GHRH, WDR36, ARHGAP19, LINC01409, ENSG00000272679, RMC1, BMPR1B, HMGB3P27, RAD1, AC018680.1, KLHL17, CA5B, RBM12B, DDX39A, PITPNM2, SLC61A1, ANGPTL2, PDLIM4, ZNF536,
CIDEB, DPAGT1, LHX8, AL022322.1, AC245884.8, ENSG00000272916, AL451069.2, ENSG00000237138, MINCR, MGST1, LINC00161, FXYD4, AC008735.1, ENSG00000233877, GBX2, AC016405.1, S100PBP, IPO13, PLCL2, DKK2, ENSG00000227925, FKBP7, PITPNB, RPS2P37, LOC105375610,
GLB1L2, AL606468.1, ENSG00000225741, DTD1-AS1, ENSG00000253669, SH3TC1, GNPNAT1, DNPEP, CEP170B, AL353732.1, ENSG00000234658, PHACTR4, CNTNAP2, FBLN2, ANKRD54, ENSG00000236107, RNF187, ENSG00000258655, PINK1, LINC02971, IGHJ6, AC105398.1, AC099343.2, SSR3, NCAM1-AS2,
SNRNP40, ITFG2, MIR365BHG, LTBP4, CCNA1, FN1, LINC02525, ENSG00000279704, AC018926.1, NUCB1, MIR26B, AL596442.2, L1CAM, ENSG00000232121, LINC00847, THUMPD1, NFE2L1-DT, FNDC3A, MIR6876, AFG1L, KCTD19, CCDC184, PFN4, TUBA8, TSPEAR-AS1,
PPP3R1, RNU6-1105P, SEMA3F, GABRE, SEC1P, NUDT19, C5orf15, LMNTD1, BRD3, CALHM6, NSUN5, ENSG00000280139, SUPT7L, PDP2, TFPT, PLRG1, WNT2B, FAM184B, ITGA8, PFDN2, PADI2, NEK4, PIEZO2, ITPRID2, ENSG00000277129,
MANEAL, GCC1, GAK, ARID3B, CEP128, CHP1, HUWE1, ZNF81, LINC02963, ARIH1, LINC00592, CLIC5, ENSG00000249898, AREG, WIZ, CORO2B, AIP, DTHD1, ENSG00000227540, ENSG00000263063, GRIA4, GSDMD, TRMT112P8, SNED1, CDH23,
LOC105371430, IFNL1, CRPP1, RIT1, SLC47A2, ENSG00000227406, PDGFD, AC105219.2, POLR2E, HYLS1, AC012368.1, CCDC92, ENSG00000223650, AC026316.2, ENSG00000279250, NME9, BMP8B, LINC01547, LOC101929104, ZNF547, RNU4-60P, HHEX, STOX2, KCNH7, INTS6-AS1,
ENSG00000250929, RPL12P3, NEUROG3, LINC02739, OSGEP, PBK, PGM5, AC044849.1, ENSG00000259251, MIR4664, RBM14-RBM4, AC104653.2, FIRRE, TMEM170B, COL7A1, FZD5, AL390860.1, PLA2G4A, ZNF765, AC008966.2, ENSG00000235189, JMJD6, MYH15, RDM1P5, AC137630.3,
NRBP2, AMN1-AS1, MIRLET7IHG, CRIPTO, GARRE1, ZFP91, GTF2IRD2B, FAM21EP, DAAM1, SLC25A35, PAQR5-DT, PTPN22, C14orf132, MMP28, IFI6, DENND1A, FAM131B, C10orf90, STAG3L5P, IMMP2L, SLC33A2, ENSG00000255968, ZMIZ1-AS1, DENND2A, LACTB,
AC084125.1, SIRPG, TRIM15, VANGL1, JDP2, PXK, RALGAPA2, KRT18P55, WNT9A, COX7A2L, SLC15A4, FIZ1, AL162171.1, AC118658.1, ENSG00000283234, PTPN5, AC015977.2, ENSG00000229853, THRAP3, STXBP4, ENSG00000261886, LOC124903037, ENSG00000279393, ATM, ISYNA1,
GAB1, ARHGAP8, CNR2, PYGO2, PIGV, CAMK1, CTSF, KCNG2, GPS1, PLXNA3, SHQ1, OSBP2, CEP152, ENSG00000280154, KRT85, AL121890.4, ENSG00000244358, ENSG00000271253, GLI1, TRAF3IP3, CYB5R2, ENSG00000272931, ADAP1, TRIM4, PWWP2A,
RGS9, BRCA1, BHLHE41, TIMM13, LOC124900298, MIR4314, DMRT3, AC091045.1, DLAT, TMCC1-DT, ENSG00000228236, ENSG00000223672, COQ8A, PIK3R5, RBFOX2, PSMD10P3, ENSG00000279988, ENSG00000257520, LGALS13, RIGI, MAP7, Z99572.1, ABLIM3, EEPD1, MAGEB16,
PHF10, ENSG00000250961, MIR615, ENSG00000223986, ZNF562, PPIE, RNA5SP82, PHLDA1, ZSWIM1, STMP1, ENTPD7, CKLF, PAFAH1B3, ENSG00000249055, SLFN13, ZNF552, AC008403.3, SMG1P5, ENSG00000267375, GPD1, LINC00391, ENSG00000256904, TAFAZZIN, LAMP1, ENSG00000230866,
ENSG00000234678, AL161421.1, CDIPTOSP, FBN3, TBCA, CCNG2, ENSG00000264589, WDR47, NSMCE2, ENSG00000227508, ENSG00000269811, AVPR1B, GPRASP3, ARFGEF3, LINC02733, MTCH1, ANXA8L1, RELCH, AC004801.3, GPIHBP1, SLC6A2, LINC01270, CCZ1P1, GRIK3, MALT1,
RAB8A, LINC01531, AC126175.2, TACC1, ENSG00000255508, KLHL29, TRIP4, AC018645.3, CYP2C23P, SUSD6, CDKN2A, ENSG00000235494, UBAP1L, TRIM27, OR6C70, MIR3189, C2orf48, TMEM186, RNVU1-14, CDCP1, CEP89, SRSF3, GNPTAB, AP004609.3, SLC7A7,
RARS1, AL160291.1, COA5, PYCR1, GNG13, ITGA2B, ENSG00000267980, CCAR2, INTS1, SLC25A18, ENSG00000223485, ZC3HAV1L, FMNL1, ENSG00000204685, YES1, GABPB2, GABRB2, MIR6090, AXIN2, HECTD4, ANKRD23, SELENOI, ENSG00000261804, POLR2H, C2orf69,
EDNRB, ORC6, LINC01016, MAGEC3, GGT6, PDE6D, ENSG00000250740, PLEKHN1, RN7SL771P, FAM9C, SMASR, CSF2RB, SASH1, CDIP1, ENSG00000255627, WDR93, C1RL, RABGEF1P2, TGFBI, CTNNBIP1, RNA5SP55, ENSG00000273784, AL109945.1, KCNG1, TUBB2BP1,
DLGAP5, POFUT3, DPYS, PCDHGC3, PPP1R7, KCTD9, AC004637.1, PCSK4, UBE2B, AC010761.6, SLC1A6, DCLK1, HSPA5-DT, LINC01350, SERPINA3, ENSG00000279742, SLC2A5, ENSG00000272057, NFIA-AS2, FERMT2, NCAPH, RNA5SP530, AGA, LHX9, SOX1,
GALNT14, ZSWIM8, ZFAND6, ENSG00000262302, UNC13A, AC011484.1, SMTNL2, MIR3190, MED7, AC020558.1, CDCA5, AL445248.1, ENSG00000282718, ENSG00000261793, ENSG00000141979, AC005332.1, METAP1D, ENSG00000253552, ZNF182, AMZ2, EXOSC9, ZNF460, VPS26A, MTND5P11, NDUFC2,
PLXNB2, CMPK1, AC022784.6, ST8SIA5, ZNF576, ABI1, SLCO3A1, ENSG00000283619, MMP24OS, C19orf12, CYBA, TUBGCP6, ENSG00000279660, ENSG00000255992, AQP4, MRFAP1, RPS9, AL022323.2, KSR2, MCHR2-AS1, GAMT, BCR, AC016831.5, NUDCD2, BUD31,
ENSG00000247317, GARIN5A, RNU6ATAC11P, ANKLE2, SMG7, USP50, AC093702.1, CCDC191, ARTN, DUSP26, KCNQ4, ENSG00000223768, LY9, CNNM3, PWP2, LINC00620, GSX1, TNFRSF18, ENSG00000137843, CCM2L, RALYL, ACAD11, TBK1, AC010319.5, TIMM10B,
EXOG, LCMT1-AS2, ZNF84, SLC1A2, VPS35L, CAMK2N1, ENSG00000256591, VAX1, EXOC5, ENSG00000212789, CITED4, TRPM6, EIF5, ENSG00000215477, MIR550A3, MAGOH, ENTPD4, GRHL1, PLAAT4, ARHGAP6, PRCP, ATP5PO, DCANP1, CTNNA1, ESYT3,
DYNC2H1, LOC105379109, CMARR, ZNF442, ENSG00000266441, SLC25A33, IL11, ZBTB7B, AC092171.4, TIGD7, SEC61A2, DCDC1, CAPN14, SNORA7A, ZNG1A, ENSG00000261420, ENSG00000249332, MIR4710, CDC25A, CLIP4, ACTR5, ZNF396, CIMAP3, TOPORS, C1orf50,
MTMR1, SLC25A48, MIR3928, UFSP2, ICMT, ACTR3B, KANSL1, USF1, CNR1, PCGF6, NAMPT, RN7SL668P, RAD51, ENSG00000227671, AD000671.3, IFTAP, AL139246.5, ENSG00000249069, ENSG00000279602, AC124067.4, RBM34, CDK13, NKRF, JAK3, WASF2,
FBXO38, ACKR2, YTHDC1, STK4, PLPPR2, ZSCAN16, PRELID3A, ANKRD40CL, EXO1, ANKRD36B, PCDHGB1, ABT1, SERPINB5, NOC4L, UNC119B, ENSG00000253133, SLC47A1P1, CTF2P, MROH3P, ZNF781, HACD1, LOC101929657, TNFSF12-TNFSF13, STAM-DT, PAPSS2,
TXNL4B, A2M-AS1, ZNF583, ENSG00000263748, NRGN, TRIP10, LOC100506474, PRRT3, HAUS5, TRGJP, RNF224, RN7SL452P, CCDC86P2, MTMR7, ANKRD36BP2, TPMT, HTR1B, ENPP3, GPS2, ZNF224, NALT1, NVL, POP4, STARD7, CCN1,
ENSG00000223723, SLC6A19, SIGIRR, RN7SL546P, BNIPL, FXYD5, TRIM45, SLC19A1, ENSG00000272933, WIPI2, NBEAL2, NAA20, GGH, ENSG00000231643, ERCC4, NR2F6, TMPRSS5, SLC6A12, ENSG00000270874, ENSG00000257135, L3MBTL2, INAFM1, NUP210, NME7, VPS41,
NHSL3, SYNDIG1L, ENSG00000259409, TSC22D1-AS1, AC005606.2, AC105206.1, RPA1, MBD6, MED30, TMEM63A, LOC124900329, LINC03133, DNAL4, ZNF532, METTL25, CFAP276, CARD8, LRBA, ENSG00000279275, NRG4, NPFFR1, OVGP1, TTC36, SPATA31G1, ZNF713,
ANKRD12, DIS3L2, TUBGCP3, AC244452.3, BPIFB1, ENSG00000272081, AL359878.1, KIAA0319L, LINC02721, MIGA2, OTOF, FECH, PDGFRA, PAQR5, FUCA2, AL355312.2, RNF25, AC023300.1, FAM217B, CCN4, FOXD3, SLC39A4, GSKIP, SACK1D, ERFE,
ADGRA3, ENSG00000265451, ABCB6, SLTM, NSUN3, ENSG00000267799, KRAS, PI4KA, FZD3, ENSG00000206145, GPR63, LRRD1, ENSG00000264443, ENSG00000243479, GAS7, ST7-OT4, SNORA71E, ENSG00000267265, LYRM9, ENSG00000272677, PHLPP1, DROSHA, GPRIN1, STEAP2, C20orf96,
TCF12, MOB3A, RCAN3, ZNF184, ENSG00000261582, AC008738.6, RPL26L1-AS1, MIR6833, ENSG00000279708, AC008676.1, DCP2, HELLS, LRP11-AS1, ENSG00000251516, ZNF594, ENSG00000237892, CDK11A, NAA50, TBX21, CYP1A1, AC026691.1, GALNTL6, LOC100420423, UBALD2, LRRK1,
MED23, ENSG00000175170, ALDH3B2, TSTD1, PXMP2, TRMT1L, LBHD2, ENSG00000251569, LRRC20, UHMK1, TXNRD1, TENT2, RPP38-DT, ZNF91, ZMYM3, RPL7P3, AP003559.1, ENSG00000258384, FAM171A2, INTS10, NCK1, MZB1, CRABP1, ENSG00000278773, NAGLU,
ADCY9, ZNF273, CFAP96, CDH22, CHEK2, LINC03013, PDIA3, Z97205.2, OTUD7B, EDA, ATG4D, B4GALT7, CIBAR1-DT, RPL34P27, NWD1, ENSG00000230084, AGPAT5, CACNA2D1, PPIAP32, MKNK2, TXNDC16, SNX14, RBM45, PMS2CL, ARHGEF3,
LOC105373418, TMF1, VEGFB, ENSG00000283224, ZNF354A, LOC101929269, CCDC13-AS1, AL162231.2, WDR76, MLLT3, PCDHB3, HNF1A-AS1, ENSG00000279431, OTUB2, AC131009.2, AC108134.2, SCARNA13, ENSG00000234062, AMIGO3, CPNE5, HEBP1, RNF123, PHB2, PIMREG, RAB34,
ATP6V1FP2, SNX16, KBTBD6-DT, SLC34A3, SIX4, SC5D, NAB1, ENSG00000256448, TUBB8P1, ENSG00000243402, MBD3L1, CCN5, ATG16L2, THAP1, ZG16, ENSG00000248903, CLDN12, ZNF266, CHROMR, PPP1R10, VAV1, GLMP, ARHGDIG, LOC124902062, PLAT,
AMIGO1, RB1CC1, MIR4251, ENSG00000267737, PIGW, ATAD2B, AC082651.4, MTG2, IGLC4, TNFRSF9, QTRT1, ENSG00000279859, LOC105370906, ENSG00000251357, BLACAT1, MNT, CREM, SACK1F, BTN2A3P, ENSG00000228098, HSPB8, TATDN2, MRPL18, INPP4B, STX4,
BET1L, LOC284788, SLC45A2, ENSG00000234872, COMMD3-BMI1, ARHGAP12, C9orf85, BANF1, TASOR, AHCYL1, TMED4, ZC3H12A, SLC13A3, CCDC180, ZNF623, MEG3, PRKAR1B, AZGP1, ENSG00000228393, RPL7L1, RAP1GDS1, SYAP1, DMRT1, ZNF542P, LINC03009,
FLII, WARS1, SACK1A, AC244453.2, BAIAP2, ENSG00000267314, LOC105372430, AL020996.1, FAM13A, ENSG00000278050, CPLANE1, LINC02620, PRKDC, AL132711.1, MIR3147HG, SLC2A10, MIR550A2, AFTPH, INTS15, SEH1L, SETDB1, RFC4, DNAI1, CRYBG3, SLC47A1,
ENSG00000267748, CFAP54, PCSK7, TRIM44, AC007563.2, ATXN3, GPR153, AC055716.3, AC005096.1, BEND3, ENSG00000278887, LSM6, AC009148.1, ENSG00000260219, OLIG3, WDR5B-DT, TAF4, ENSG00000267188, NOL4, HOPX, MMP9, ANKRD17, CAPZA1, ZNF664, GRB14,
GHRL, BPIFA4P, CLPTM1, AGGF1, CDK9, ZNF431, INKA2, LINC01664, ENSG00000219159, CPLX1, SMIM5, TTC38, SOX15, IL12B, ENSG00000227959, CD3D, ENSG00000273129, SND1, TMT1B, LOC124900219, VGF, WDR45, LUM, PIK3R3, SPATA6L,
AC119677.1, AL132712.1, AC023509.3, PTPRB, KCNMB4, NR2E3, ENSG00000272195, AC104564.3, AL096828.3, AC105393.1, AC034102.3, MSR1, RNU6-999P, RBMS3, GSDMC, ADORA2A, KLF2P2, CYKILR, MARCHF10-AS1, RAD51AP1, EIF4ENIF1, NAE1, ZNF256, SRPRB, MT-TS1,
OVOL2, WDTC1, CACYBP, HELZ, PRDM11, ENSG00000226445, UTP20, MCMDC2, HAUS8, ADGRL1, IGFN1, BEST3, REM1, SYCE2, PKP4-AS1, TRBV13, AL031710.2, AGPS-DT, BTBD7, DUS2, KHDRBS1, IGSF9B, TRAV30, BBS7, LOC101927434,
FRS2, IL5, KCMF1, GIGYF1, ENSG00000145979, DELE1, MEIS2, DCSTAMP, RNU1-2, NKX6-2, AL356488.2, GALNT11, SLC25A5P5, AK3, BARX1, TMEM160, RNU6-564P, PHF24, AL583722.3, MIR1302-3, EZH1, EMG1, TEDC2-AS1, LOC101928952, RN7SKP160,
LINC01816, ZNF512, TUBB8P7, AL162591.2, AL117332.1, ENSG00000237499, XPNPEP1, RRN3P1, GPHRB, ERN2, RIBC2, LINC00028, PARP11, CCNG1, AC083843.2, RFPL2, DNM1, LINC00114, MIR4462, FZR1, ENSG00000249085, ADGRG3, ZCCHC8, MRPL20-AS1, KIF21B,
ACADM, RNU1-125P, LINC00665, TOX3, ATAD2, ENSG00000277830, ASPH, ENSG00000253379, SNORA17A, AC009522.1, FRG1HP, HOXC10, SERPINB1, LNC-LBCS, ITPR1-DT, DNAJC1, HNRNPK, SHISA6, MAPRE3, PTPRG, LINC02643, ENSG00000261595, RCCD1, ENSG00000263627, AC010336.1,
C1orf21-DT, GADD45A, KIF3A, AL358933.1, MOB3C, NHEJ1, FAAP24, BX284668.6, ENSG00000235010, SPARC, LINC02623, MRPS17, AC013480.1, TBX6, BEND7, ENSG00000280416, MXRA8, MIR550B2, LOC124901990, WWTR1-AS1, GNG11, CHMP4B, RNU5B-1, AC109464.1, CSNK1D,
RPN1, PUS7, ENSG00000233038, CAND1, AP002893.1, ENSG00000263958, ETHE1, FABP5P3, AC245884.1, STPG2, SIRPA, DENND5A, POU2AF1, CDK5, SLC38A8, ZSCAN25, CCDC146, ZNF500, RN7SKP154, ENSG00000267268, KIF1C, ENSG00000224616, AC007216.2, ENSG00000279584, ENSG00000115239,
NUDT11, CEACAM5, RNU6-559P, SLC36A1, GLYATL1, RAD21-AS1, COQ5, ENSG00000259784, DNAH12, SNORD46, AMZ2P1, RDH14, TGS1, ENSG00000233656, KNTC1, ENSG00000275772, SARDH, MTHFD1L, GAN, ACTC1, LENG8-AS1, ENSG00000250618, IGFBPL1, ACTR8, MARCHF5,
AGBL3, CTRL, AC021491.1, TPK1, AC008764.7, DDX56, ENSG00000260213, MIR96, EIF4H, ARHGEF26, MIR205HG, LOC101928893, ARFGEF1, PPP1R14B, H2AC20, LYPLAL1-DT, ANKRD50, AC074050.4, RNU2-4P, GALNTL5, BMAL2, EHBP1, SYNE2, SPINT1-AS1, WWP1-AS1,
ZNF610, PTCHD1, AASDHPPT, ATG101, S1PR5, HPRT1, DHCR7-DT, ZFHX3, TMEM105, BAZ1A, LOC124900320, RAB19, ZNF793, RPL23, ENSG00000223734, PPM1M, ESRRG, ENSG00000250309, SLC16A6, GSTM3, BECN2, GPR101, RAB7A, RXFP3, AC120042.1,
ZNF816-ZNF321P, DLG1-AS1, ENSG00000226944, GLUD1P3, TRIP6, NALF2, PUM1, LINC00682, PCDH12, NOX3, LOC100505774, RSL1D1, DEDD2, KRTAP3-2, PSD2-AS1, NUDT14, GRIK1-AS3, LOC101929457, SULT6B1, BTNL12P, C2CD4B, RBM23, IL15, ENSG00000276427, NACA,
WDR11, MNX1, SERINC5, POLI, MVB12A, ENSG00000283108, ENSG00000273269, FGF10, LOC390332, ZNF837, TMEM80, HOXB13, ENSG00000246100, RPS15AP29, USP5, ENSG00000240429, NUP205, TCF19, GGCX, PAX3, TWSG1, SIPA1, CA12, CYP51A1-AS1, PITPNM1,
ZNF793-AS1, IGFL2-AS1, ANO4, C11orf98, MICAL2, ZBTB14, PARPBP, SLC5A9, THRA, ENSG00000267827, AL513320.1, RPEL1, ACTA2-AS1, ENSG00000240006, TEX26-AS1, ATP5F1B, AC087752.4, APOO, MTM1, LOC105370941, ENSG00000228909, ZNF681, NCDN, MAZ, EPHX2,
TERF2, ANKRD27, CDHR3, ZNF614, LINC02377, LRATD2, AMPD3, PRDX6, ENSG00000235386, AC093277.1, KRABD4, ENSG00000235280, ZIC3, SLC25A25, LY6D, SEPHS2, RN7SL50P, TRA2B, ZNF692, ENSG00000234773, SNORD60, LIG1, PIGQ, ACTA1, GLG1,
BRINP2, ENSG00000270761, ENSG00000235200, PTGES2, ENSG00000261442, ENSG00000273004, TOP3A, ENSG00000227330, TMEM258, PNPLA6, PPP2R1A, DYNLT1, KLHL9, TRPC6P5, RPL10A, GPR27, ENSG00000260924, AC111149.2, ENSG00000259088, IHO1, AGO1, ZNF43, ENSG00000279977, NR6A1, ANXA3,
HMCN2, LYPD5, ALDH3A1, RAB22A, CCDC71, TGDS, ID4, DPH5, ARMC2, SYNE3-AS1, CADM2, EXT1, ELAC1, HNF4A, CFAP74, CCDC124, PI16, CDC25B, GTF3C1, AC092295.1, IFFO2, MMP19, AC010997.5, ENSG00000259167, CMBL,
TMED7-TICAM2, FILIP1L, XRRA1, SPINT2, SNRPB2, TDRKH, ALDH1L1, CYTIP, CLCN5, NETO2, TDH, PPP3CB-AS1, EDN3, RNU1-134P, BRD2, SNORA16A, RTN4RL1, ZDHHC14, LRRC37A5P, TTC34, RNU6-920P, POGLUT2, MYO1C, ENSG00000254583, PEX7,
PNPLA8, ENSG00000258658, RFX7, POLR2J, RAD51C, AZIN1, ACER3, HSPA2, RIC1, AC108751.4, ZNF268, SRPK2, MYO9A, Z97353.2, ENSG00000261821, ESR1, MIR3935, PRELID1, HECW2, LOC124900188, AC127496.3, FARS2-AS1, LOC100271832, BCL10, PPP4C,
LBX2-AS1, ZNF575, AC090922.1, NOTUM, TMEM63B, STAMBP, COL4A1, ENSG00000279815, GPR160, RN7SL346P, PCMTD1, AL139099.1, NPR1, STAT1, RPL9P2, KIFAP3, AL137060.3, CCNA2, DNAJC8, AL356740.1, DLX4, APOL1, ENSG00000272921, ENSG00000228674, LINC01145,
AC087749.2, AARD, PPP2R5E, ZNF189, ENSG00000264545, XRCC4, R3HCC1, LINC03050, LOC102723834, C1orf53, LOC124904795, STYX, PRR14, LSM4, ENSG00000166104, RGL4, SLC27A5, ENSG00000224441, PEAK1, ZNF446, CD83, ENSG00000238266, SPIN1, CHRNA1, AC018558.2,
AC098614.1, TDRD7, MIEN1, TSPAN7, FRMD3-AS1, TMEM147, SCGB2A1, MRGPRG-AS1, A2M, EMX2OS, HEMK1, HLA-DRB6, ERGIC3, MIR3148, CARM1, DHX36, AQP3, RSPO2, AC110285.5, RNU7-140P, RUNDC3A, TMEM178A, ENSG00000259923, SLC39A6, SEMA6A-AS2,
MYO1B, FOSB, AL645608.7, MIR602, ZFTRAF1, KIAA1191P2, IMP3, ENSG00000229970, RNA5SP273, ENSG00000234784, RN7SL429P, LOC124905716, IGHEP1, AC100791.1, H4C12, ESRP2, RNF144B, AL133387.1, MRPL21, SDC2, ENSG00000263370, KIAA1549, NSMCE3, CBFB, HOXC5,
AP001893.3, SBDS, DDX52, ENSG00000230067, ESPL1, ENSG00000216364, DPYSL3, NUP50, RRN3P4, NCF4, PTGES3, LINC03021, TMPOP2, RPS2P30, TFAP2E-AS1, DUOX1, DBX1, LRRC78P, UCA1, ENSG00000215734, KLF10, ZNF223, AC007787.1, COPB2-DT, ENSG00000230216,
KRIT1, PKDCC, ENSG00000255401, GOLGA8B, TPRN, AC026780.1, PLD6, TTC28-AS1, MORN5, BATF, TYRO3, CR559946.2, CDKN1C, RPS29, CRY1, LINC01356, THSD1, IK, ZNF792, BTG2, AP001970.1, ENSG00000234703, PRPF40A, HHAT, DSG2,
SLEAR, FAM81A, ENSG00000275157, HOXA-AS3, HSPA14, TM4SF19-AS1, WDR4, KLK9, MIR4642, MIR345, ENSG00000226390, KMT5A, DPH1, FRAS1, AL355076.2, SNHG11, BCL2A1, MYO3A, SERHL2, SMCR8, HIGD2A, TIMM17A, TECR, ENSG00000251209, GCN1,
PTP4A2, PRKCD, PADI1, APH1B, SMARCE1, OMA1, TBC1D14, SNTG2-AS1, IGF2BP3, CCL2, DIO3, ENSG00000235924, MATK, NOL11, GALNT13, BLVRA, ENSG00000230124, ENSG00000280187, BCL9L, ENSG00000283332, C20orf204, LMO3, MISP, COPZ2, AC104521.1,
NLGN2, SURF4, HDAC2, ZBED3-AS1, AP002807.1, CSGALNACT2, LOC105375483, GJD2-DT, CCT8, PALLD, ENSG00000229162, RAP2A, UBA52, PHLDB1, FAAH, FZD6, RPS20P33, TRMT61B, CFAP418-AS1, DNAAF6, MADD-AS1, ENSG00000279220, ENSG00000250938, RBMS1, RNA5SP18,
FAM120A, TNFAIP6, KIF4A, TMBIM4, RTTN, ENSG00000198106, ENSG00000223473, AC074011.1, NAV1, AC104984.2, DUSP6, ENSG00000250105, AL442128.2, NDST2, PABIR2, ENSG00000261459, ZNF606, NSG1, CROCCP3, PPP1R3F, MIR3661, ENSG00000279152, ENSG00000234688, TMBIM6, HPDL,
PPP1R1C, NFYC, ENSG00000217643, MRPL27, ENSG00000237555, TMEM181, ENSG00000233797, ENSG00000232912, SPRING1, AC138466.1, KRT80, SEC23IP, VRK1, LAMTOR3, NFATC2, LINC02777, TEN1-CDK3, HOMEZ, POLH, BEX3, TOR1A, RBM33-DT, IGSF11, MRPL53, AP001062.3,
DEPP1, ERAP2, VMA22, FOXJ1, CSTPP1, BX284656.1, LIMD2, AL031767.1, DPYSL2, UQCC5, ZNF341, CEBPA, ACOX3, ENSG00000259707, TPTE2-AS1, ENSG00000258623, SUGT1-DT, ZNF737, FBXO44, ALOXE3, LINC01562, AC231533.1, KLF16, CENPC, ATP8B4,
ENSG00000213355, DELEC1, AGT, MIR4799, SSB, AC093278.2, SH3RF3, PLS1, LOC100652758, STX5, LIPH, ZNRF1, COL6A4P1, ARK2N, IFT70B, LRFN3, MIR190B, PGLS, MKKS, AC125494.1, ENSG00000272172, ENSG00000259685, ENSG00000251778, MLH1, AL645924.1,
ENSG00000232675, MRAS, AP000721.2, ENSG00000250850, EPHA10, FUBP3, SBNO1-AS1, CEP350, YBX2, ENSG00000259461, RPL24, KRT18P57, CAMKK2, LINC01619, AC117373.1, EPO, SENP7, CDH1, RBP5, HMMR, ITPRIPL2, DDX59, TUBA3FP, SNX10, INTS13,
SF3B6, PFKFB3-AS1, ARSG, POLR1F, TMEM101, THYN1, HRH3, MTFMT, HLX-AS1, ENSG00000259171, USP22, TBC1D19, TCP11L2, TMEM74B, RPL7AP8, ZMYND15, SYT12, ENSG00000275386, LINC03016, MIR4492, HPCAL4, HMGN3, DKC1, SHOX2, FLRT3,
ENSG00000236773, AL391069.3, ZNF516-AS1, STAG1-DT, STS, ATF1, RN7SL41P, UBE2O, RILPL1, DND1, RNA5SP51, ENSG00000238287, ARHGAP19-SLIT1, IMPACT, RWDD1, MAP3K9, IFT140, FGF12, FPGS, TEX47, MGAT1, RHOD, CLYBL, CERS2, CHPF,
SRD5A1, ENSG00000254042, AUH, EPM2A, HNRNPM, RXYLT1, HMGCLL1, NUP35, ENSG00000259144, MIR1225, PBX1, AC025580.3, FSTL4, TAAR5, FYB2, CEP95, LRRC59, CSTF1, TEX264, TRIB2, ELOVL3, VAMP2, SLAMF8, MARCKSL1, AP004550.1
